# Witteveen-Kolk syndrome

Organism: Mus musculus
Source: Alliance of Genome Resources disease annotations
Evidence codes: IEA electronic annotation

An autosomal dominant intellectual developmental disorder characterized by distinctive facial features, microcephaly, short stature, and mildly impaired intellectual development with delayed cognitive and motor development and subtle anomalies on MRI-brain imaging that has material basis in heterozygous mutation in the SIN3A gene on chromosome 15q24.

Associated genes (1):
- Sin3a (SIN3 transcription regulator family member A): implicated via orthology, IEA based on SIN3A (Hsa)

Identifier: DOID:0070803
Synonyms: SIN3A-RELATED DISORDERS; WITKOS
Parent terms: is a autosomal dominant intellectual developmental disorder
